GO term: intermediate filament cytoskeleton organization
Species: Xenopus laevis
Database: Gene Ontology annotations
Description: A process that is carried out at the cellular level which results in the assembly, arrangement of constituent parts, or disassembly of cytoskeletal structures comprising intermediate filaments and their associated proteins.
Identifier: GO:0045104
Synonyms: intermediate filament cytoskeleton organisation
Parent terms: is a cytoskeleton organization; is a intermediate filament-based process
Child terms with annotated genes: intermediate filament organization (2)
Aspect: biological process
Evidence codes: IEA electronic annotation; ISS sequence or structural similarity

Genes annotated directly (1):
- csnk1a1.L (casein kinase 1 alpha 1 L homeolog): acts upstream of or within, ISS

Genes annotated directly: acts upstream of or within, IEA (8):
ppl.L, dsp.L, eppk1.S, dst.L, ppl.S, plec.S, synm.L, macf1.S

Further genes annotated to more specific terms (2):
des.S, krt8.S
